Cell type: Monocyte, Intestine
Species: Mus musculus
Database: CellMarker 2.0
Cell Ontology: CL:0000576
Papers: Defining murine monocyte differentiation into colonic and ileal macrophages. eLife 2020 (PMID 31916932) | Colon-specific immune microenvironment regulates cancer progression versus rejection. Oncoimmunology 2020 (PMID 32923152)
Tissue: Intestine
Condition: normal

Marker genes (8):
- Ccr2 (C-C motif chemokine receptor 2): experiment (PMID 31916932)
- Cd14 (CD14 antigen): experiment (PMID 32923152)
- Cd68 (CD68 antigen): experiment (PMID 32923152)
- Cd80 (CD80 antigen): experiment (PMID 32923152)
- Ly6c1 (lymphocyte antigen 6 family member C1): reported as Ly6c; experiment (PMID 31916932)
- Mmp8 (matrix metallopeptidase 8): experiment (PMID 31916932)
- Myd88 (myeloid differentiation primary response gene 88): experiment (PMID 31916932)
- Vegfa (vascular endothelial growth factor A): experiment (PMID 32923152)
